Organism: Homo sapiens
Source: Harmonizome dataset GeneRIF Biological Term Annotations
Set type: biological term
Association: gene-biological term associations from literature-supported statements describing functions of genes
Measurement: association by literature curation

Genes (75):
- ABCB1 (ATP binding cassette subfamily B member 1)
- ADM (adrenomedullin)
- APOB (apolipoprotein B)
- ATR (ATR checkpoint kinase)
- BCL2L1 (BCL2 like 1)
- BECN1 (beclin 1)
- BIRC5 (baculoviral IAP repeat containing 5)
- BMP2 (bone morphogenetic protein 2)
- CCL16 (C-C motif chemokine ligand 16)
- CD28 (CD28 molecule)
- CD80 (CD80 molecule)
- CD86 (CD86 molecule)
- CDKN1A (cyclin dependent kinase inhibitor 1A)
- CHEK1 (checkpoint kinase 1)
- CHGA (chromogranin A)
- CXADR (CXADR cell adhesion molecule)
- CXCL8 (C-X-C motif chemokine ligand 8)
- DAXX (death domain associated protein)
- DCN (decorin)
- DLC1 (DLC1 Rho GTPase activating protein)
- EIF4G1 (eukaryotic translation initiation factor 4 gamma 1)
- EP300 (EP300 lysine acetyltransferase)
- EPCAM (epithelial cell adhesion molecule)
- GCLC (glutamate-cysteine ligase catalytic subunit)
- GDNF (glial cell derived neurotrophic factor)
- GLIPR1 (GLI pathogenesis related 1)
- GLRX (glutaredoxin)
- GOLM1 (golgi membrane protein 1)
- GZMH (granzyme H)
- HGF (hepatocyte growth factor)
- HMOX1 (heme oxygenase 1)
- HOXB7 (homeobox B7)
- IL10 (interleukin 10)
- IL24 (interleukin 24)
- IL6 (interleukin 6)
- INHBA (inhibin subunit beta A)
- ITGB3 (integrin subunit beta 3)
- ITGB5 (integrin subunit beta 5)
- KAT5 (lysine acetyltransferase 5)
- LRRC15 (leucine rich repeat containing 15)
- LTF (lactotransferrin)
- MAPK1 (mitogen-activated protein kinase 1)
- MAPK3 (mitogen-activated protein kinase 3)
- MCL1 (MCL1 apoptosis regulator, BCL2 family member)
- MITF (melanocyte inducing transcription factor)
- NOG (noggin)
- NPM1 (nucleophosmin 1)
- NTF3 (neurotrophin 3)
- PDCD10 (programmed cell death 10)
- PEA15 (proliferation and apoptosis adaptor protein 15)
- PLA2G5 (phospholipase A2 group V)
- PLA2G7 (phospholipase A2 group VII)
- PML (PML nuclear body scaffold)
- RAD51 (RAD51 recombinase)
- RORA (RAR related orphan receptor A)
- SERPINF1 (serpin family F member 1)
- SIRT1 (sirtuin 1)
- SLPI (secretory leukocyte peptidase inhibitor)
- SMAD1 (SMAD family member 1)
- SMAD2 (SMAD family member 2)
- SOCS1 (suppressor of cytokine signaling 1)
- SREBF1 (sterol regulatory element binding transcription factor 1)
- SSTR2 (somatostatin receptor 2)
- TAT (tyrosine aminotransferase)
- TERT (telomerase reverse transcriptase)
- TGFB1 (transforming growth factor beta 1)
- TLK1 (tousled like kinase 1)
- TMSB4X (thymosin beta 4 X-linked)
- TNFSF10 (TNF superfamily member 10)
- TP53 (tumor protein p53)
- VASH1 (vasohibin 1)
- VEGFA (vascular endothelial growth factor A)
- VEGFD (vascular endothelial growth factor D)
- XIAP (X-linked inhibitor of apoptosis)
- ZYX (zyxin)

Set: adenoviral
